# TCA cycle iModulon

Organism: Pseudomonas putida KT2440
Source: iModulonDB, dataset precise321
Method: independent component analysis of an RNA expression compendium
Expression variance explained: 0.76%

Member genes:
- PP_0051: putative sigma-54 dependent transcriptional regulator [Transcription]
- scpC (PP_0154): propionyl-CoA:succinate CoA transferase [Energy production and conversion]
- oprE (PP_0234): outer-membrane porin E [Cell wall/membrane/envelope biogenesis]
- PP_0353: Exonuclease [Replication, recombination and repair]
- PP_0354: CBS domain protein [Signal transduction mechanisms]
- ribB (PP_0530): 3,4-dihydroxy-2-butanone 4-phosphate synthase [Coenzyme transport and metabolism]
- mqo-I (PP_0751): malate:quinone oxidoreductase [Energy production and conversion]
- yjjV (PP_0791): putative hydrolase [Replication, recombination and repair]
- cra (PP_0792): catabolite repressor-activator, DNA-binding transcriptional dual regulator [Transcription]
- maf (PP_0936): septum formation protein [Cell cycle control, cell division, chromosome partitioning]
- ytnA (PP_1059): Uncharacterized amino acid permease YtnA [Amino acid transport and metabolism]
- metR-I (PP_1063): DNA-binding transcriptional regulator, homocysteine-binding [Transcription]
- mqo-II (PP_1251): malate:quinone oxidoreductase [Energy production and conversion]
- PP_1262: LysR family transcriptional regulator [Transcription]
- PP_1587: NhaP-type Na+/H+ and K+/H+ antiporters [Inorganic ion transport and metabolism]
- PP_1635: DNA-binding response regulator [Transcription]
- dgkA-I (PP_1636): diacylglycerol kinase [Cell wall/membrane/envelope biogenesis]
- PP_1695: putative Sodium-solute symporter/sensory box histidine kinase/response regulator [Signal transduction mechanisms]
- yjcH (PP_1742): conserved inner membrane protein of unknown function [Function unknown]
- actP-I (PP_1743): acetate permease [Inorganic ion transport and metabolism]
- PP_1832: putative Oxidase [Function unknown]
- sthA (PP_2151): soluble pyridine nucleotide transhydrogenase [Energy production and conversion]
- PP_2333: GntR family transcriptional regulator [Transcription]
- mmgF (PP_2334): 2-methylisocitrate lyase [Coenzyme transport and metabolism]
- prpE (PP_2351): propionyl-CoA synthetase [Lipid transport and metabolism]
- cti (PP_2376): Esterified fatty acid cis/trans isomerase [Cell wall/membrane/envelope biogenesis]
- lpxOA (PP_2423): Fe(2+)/alpha-ketoglutarate-dependent dioxygenase [Post-translational modification, protein turnover, and chaperones]
- PP_2446: conserved exported protein of unknown function
- yiaY (PP_2682): Fe-containing alcohol dehydrogenase [Energy production and conversion]
- PP_2683: putative sensory box histidine kinase/response regulator [Signal transduction mechanisms]
- PP_2861: Methyl-accepting chemotaxis transducer [Signal transduction mechanisms]
- PP_3014: conserved exported protein of unknown function
- pagL-II (PP_3154): lipid A 3-O-deacylase [Cell wall/membrane/envelope biogenesis]
- benR (PP_3159): BenABC operon transcriptional activator [Transcription]
- PP_3179: Transcriptional regulator, LysR family [Transcription]
- PP_3415: Transcriptional regulator, LacI family [Transcription]
- PP_3520: conserved exported protein of unknown function [Function unknown]
- PP_3527: Transcriptional regulator, TetR family [Transcription]
- PP_5619: protein of unknown function
- opdN (PP_3764): outer-membrane porin D [Function unknown]
- PP_3843: conserved protein of unknown function
- PP_3959: Voltage-gated chloride channel family protein [Inorganic ion transport and metabolism]
- idh (PP_4012): isocitrate dehydrogenase [Energy production and conversion]
- PP_4013: MutT/nudix family protein [Nucleotide transport and metabolism]
- PP_5659: protein of unknown function
- sdhD (PP_4192): succinate dehydrogenase hydrophobic membrane anchor subunit [Energy production and conversion]
- gltA (PP_4194): citrate synthase [Coenzyme transport and metabolism]
- acsA-I (PP_4487): acetyl-CoA synthetase [Nucleotide transport and metabolism]
- PP_4570: conserved protein of unknown function [Post-translational modification, protein turnover, and chaperones]
- PP_4816: conserved protein of unknown function [Function unknown]
- PP_4975: Long-chain acyl-CoA thioester hydrolase family protein [Lipid transport and metabolism]
- betI (PP_5719): choline-responsive transcriptional repressor BetI [Transcription]
- yheT (PP_5117): putative hydrolase [Function unknown]
- PP_5276: Phospholipase D family protein [Lipid transport and metabolism]
- PP_5365: putative fatty acid methyltransferase [Coenzyme transport and metabolism]

Function: TCA cycle
Category: Carbon
